# cd40l signaling pathway

Organism: Homo sapiens
Source: Harmonizome dataset Biocarta Pathways
Set type: pathway
Association: protein-pathway associations from curated pathways
Measurement: association by literature curation

Genes (9):
- NFKBIA (NFKB inhibitor alpha)
- RELA (RELA proto-oncogene, NF-kB subunit)
- TNFAIP3 (TNF alpha induced protein 3)
- TRAF3 (TNF receptor associated factor 3)
- CD40 (CD40 molecule)
- CD40LG (CD40 ligand)
- MAP3K1 (mitogen-activated protein kinase kinase kinase 1)
- TRAF6 (TNF receptor associated factor 6)
- MAP4K4 (mitogen-activated protein kinase kinase kinase kinase 4)

Link: http://cgap.nci.nih.gov/Pathways/BioCarta/h_cd40Pathway
